Organism: Homo sapiens
Source: miEAA, miRTarBase mature

microRNAs (5):
hsa-let-7a-5p, hsa-miR-124-3p, hsa-miR-125b-5p, hsa-miR-155-5p, hsa-miR-331-3p

microRNA set: DYNC2H1
